Kinase: HCK (HCK proto-oncogene, Src family tyrosine kinase)
Organism: Homo sapiens
Source: KEA3, BioGRID 2021 library
Content: binding partners from BioGRID

Interacting proteins (144):
- ABL1 (ABL proto-oncogene 1, non-receptor tyrosine kinase)
- ABL2 (ABL proto-oncogene 2, non-receptor tyrosine kinase)
- ACTB (actin beta)
- ADAM15 (ADAM metallopeptidase domain 15)
- AGR2 (anterior gradient 2, protein disulphide isomerase family member)
- AKAP12 (A-kinase anchoring protein 12)
- ANLN (anillin, actin binding protein)
- APP (amyloid beta precursor protein)
- AR (androgen receptor)
- BAG2 (BAG cochaperone 2)
- BCAR1 (BCAR1 scaffold protein, Cas family member)
- BCR (BCR activator of RhoGEF and GTPase)
- BPIFA1 (BPI fold containing family A member 1)
- BTK (Bruton tyrosine kinase)
- CBL (Cbl proto-oncogene)
- CCDC88B (coiled-coil and HOOK domain protein 88B)
- CCR3 (C-C motif chemokine receptor 3)
- CDC37 (cell division cycle 37, HSP90 cochaperone)
- CDK9 (cyclin dependent kinase 9)
- CHD3 (chromodomain helicase DNA binding protein 3)
- CHD4 (chromodomain helicase DNA binding protein 4)
- CHD5 (chromodomain helicase DNA binding protein 5)
- CHST15 (carbohydrate sulfotransferase 15)
- CREBBP (CREB binding lysine acetyltransferase)
- CSF3R (colony stimulating factor 3 receptor)
- CTAG1A (cancer/testis antigen 1A)
- CTAG1B (cancer/testis antigen 1B)
- CYB5D2 (cytochrome b5 domain containing 2)
- CYSRT1 (cysteine rich tail 1)
- DOK1 (docking protein 1)
- DPP7 (dipeptidyl peptidase 7)
- EGFR (epidermal growth factor receptor)
- ELMO1 (engulfment and cell motility 1)
- EPHA2 (EPH receptor A2)
- ERBB2 (erb-b2 receptor tyrosine kinase 2)
- ERBB3 (erb-b2 receptor tyrosine kinase 3)
- ERBB4 (erb-b2 receptor tyrosine kinase 4)
- FASLG (Fas ligand)
- FCGR1A (Fc gamma receptor Ia)
- FHL2 (four and a half LIM domains 2)
- FHL5 (four and a half LIM domains 5)
- FLT3 (fms related receptor tyrosine kinase 3)
- FRS3 (fibroblast growth factor receptor substrate 3)
- FXR1 (FMR1 autosomal homolog 1)
- GAB1 (GRB2 associated binding protein 1)
- GOPC (golgi associated PDZ and coiled-coil motif containing)
- GRB14 (growth factor receptor bound protein 14)
- HCK (HCK proto-oncogene, Src family tyrosine kinase)
- HEXIM1 (HEXIM P-TEFb complex subunit 1)
- HNRNPC (heterogeneous nuclear ribonucleoprotein C)
- HNRNPCL1 (heterogeneous nuclear ribonucleoprotein C like 1)
- HSF2BP (heat shock transcription factor 2 binding protein)
- HSP90AA1 (heat shock protein 90 alpha family class A member 1)
- HSP90AB1 (heat shock protein 90 alpha family class B member 1)
- HSP90AB2P (heat shock protein 90 alpha family class B member 2, pseudogene)
- HSP90AB3P (heat shock protein 90 alpha family class B member 3, pseudogene)
- HSPA1A (heat shock protein family A (Hsp70) member 1A)
- HSPA5 (heat shock protein family A (Hsp70) member 5)
- HSPA6 (heat shock protein family A (Hsp70) member 6)
- HSPA8 (heat shock protein family A (Hsp70) member 8)
- HSPA9 (heat shock protein family A (Hsp70) member 9)
- HSPB1 (heat shock protein family B (small) member 1)
- IL6ST (interleukin 6 cytokine family signal transducer)
- IMPDH2 (inosine monophosphate dehydrogenase 2)
- INCA1 (inhibitor of CDK, cyclin A1 interacting protein 1)
- IVNS1ABP (influenza virus NS1A binding protein)
- KHDRBS1 (KH RNA binding domain containing, signal transduction associated 1)
- KIF14 (kinesin family member 14)
- KIT (KIT proto-oncogene, receptor tyrosine kinase)
- KPRP (keratinocyte proline rich protein)
- KRAS (KRas proto-oncogene, GTPase)
- KRT31 (keratin 31)
- KRT34 (keratin 34)
- KRT35 (keratin 35)
- KRT36 (keratin 36)
- KRT40 (keratin 40)
- KRTAP1-1 (keratin associated protein 1-1)
- KRTAP1-3 (keratin associated protein 1-3)
- KRTAP10-7 (keratin associated protein 10-7)
- KRTAP10-8 (keratin associated protein 10-8)
- KRTAP10-9 (keratin associated protein 10-9)
- KRTAP3-1 (keratin associated protein 3-1)
- LARP7 (La ribonucleoprotein 7, transcriptional regulator)
- LETMD1 (LETM1 domain containing 1)
- LMNA (lamin A/C)
- LRPPRC (leucine rich pentatricopeptide repeat containing)
- LYN (LYN proto-oncogene, Src family tyrosine kinase)
- MAGEB2 (MAGE family member B2)
- MAP4K5 (mitogen-activated protein kinase kinase kinase kinase 5)
- MDK (midkine)
- MDM2 (MDM2 proto-oncogene)
- MED28 (mediator complex subunit 28)
- MET (MET proto-oncogene, receptor tyrosine kinase)
- MID2 (midline 2)
- MKRN3 (makorin ring finger protein 3)
- MTUS2 (microtubule associated scaffold protein 2)
- MYC (MYC proto-oncogene, bHLH transcription factor)
- NBPF19 (NBPF member 19)
- NGEF (neuronal guanine nucleotide exchange factor)
- NOTCH2NLA (notch 2 N-terminal like A)
- OLIG1 (oligodendrocyte transcription factor 1)
- PAK2 (p21 (RAC1) activated kinase 2)
- PECAM1 (platelet and endothelial cell adhesion molecule 1)
- PGAM5 (PGAM family member 5, mitochondrial serine/threonine protein phosphatase)
- PIK3CB (phosphatidylinositol-4,5-bisphosphate 3-kinase catalytic subunit beta)
- PIK3R3 (phosphoinositide-3-kinase regulatory subunit 3)
- PLEKHG4 (pleckstrin homology and RhoGEF domain containing G4)
- PNMA1 (PNMA family member 1)
- PNMT (phenylethanolamine N-methyltransferase)
- PRPS1 (phosphoribosyl pyrophosphate synthetase 1)
- PRPS2 (phosphoribosyl pyrophosphate synthetase 2)
- PRPSAP1 (phosphoribosyl pyrophosphate synthetase associated protein 1)
- PRPSAP2 (phosphoribosyl pyrophosphate synthetase associated protein 2)
- PTK2 (protein tyrosine kinase 2)
- RALBP1 (ralA binding protein 1)
- RAPGEF1 (Rap guanine nucleotide exchange factor 1)
- RASA1 (RAS p21 protein activator 1)
- RASA3 (RAS p21 protein activator 3)
- RBPMS (RNA binding protein, mRNA processing factor)
- RPL10 (ribosomal protein L10)
- RPL22 (ribosomal protein L22)
- RPL37 (ribosomal protein L37)
- RUFY1 (RUN and FYVE domain containing 1)
- SH2B2 (SH2B adaptor protein 2)
- SH3KBP1 (SH3 domain containing kinase binding protein 1)
- SKAP2 (src kinase associated phosphoprotein 2)
- SPRR2A (small proline rich protein 2A)
- SRC (SRC proto-oncogene, non-receptor tyrosine kinase)
- STAT3 (signal transducer and activator of transcription 3)
- TEKT4 (tektin 4)
- TEPSIN (TEPSIN adaptor related protein complex 4 accessory protein)
- TNK2 (tyrosine kinase non receptor 2)
- TOX2 (TOX high mobility group box family member 2)
- TP73 (tumor protein p73)
- TRIM27 (tripartite motif containing 27)
- TRIP6 (thyroid hormone receptor interactor 6)
- TRPV4 (transient receptor potential cation channel subfamily V member 4)
- TXNDC12 (thioredoxin domain containing 12)
- UNC119 (unc-119 lipid binding chaperone)
- USP14 (ubiquitin specific peptidase 14)
- WAS (WASP actin nucleation promoting factor)
- WIPF1 (WAS/WASL interacting protein family member 1)
- WNT2 (Wnt family member 2)
- ZSCAN4 (zinc finger and SCAN domain containing 4)
